GOBP_TERMINATION_OF_RNA_POLYMERASE_III_TRANSCRIPTION
Mus musculus, MSigDB 2026.2.Mm, GO biological process

termination of RNA polymerase III transcription

Exact source: GO:0006386

Members (17):
Crcp, Polr1c, Polr1d, Polr2e, Polr2f, Polr2h, Polr2k, Polr2l, Polr3a, Polr3b, Polr3c, Polr3d, Polr3e, Polr3f, Polr3g, Polr3h, Polr3k
